# REST (RE1 silencing transcription factor) (part 6 of 8)

Organism: Homo sapiens
Source: UniBind robust binding sites
Method: ChIP-seq peaks with a well-placed motif match, within 1000 bases of a transcription start site; from most of the collection's experiments

Genes with a site, most supported first, continued:
AMFR, MT2A, MT1A, MT1F, NLRC5, CFAP69P1, RSPRY1, PLLP, ENSG00000260828, ADGRG1, ADGRG3, MMP15, CSNK2A2, SLC38A7, DYNC1LI2, DYNC1LI2-DT, RRAD, ENSG00000265408, ENSG00000265690, HSF4, RIPOR1, AC027682.6, ENKD1, C16orf86, THAP11,
RNU7-42P, PDXDC2P-NPIPB14P, PDXDC2P, ENSG00000290709, ENSG00000260537, ST3GAL2, ENSG00000261348, TAT-AS1, ZNF821, ENSG00000289937, HPR, ZFHX3, ENSG00000261227, RFWD3, TMPOP2, ZNRF1, ZFP1, TMEM231, ADAT1, NUDT7, WWOX-AS2, ATMIN, ENSG00000260213, PKD1L2, ENSG00000197943,
MPHOSPH6, ENSG00000261029, AC009063.1, MEAK7, ENSG00000261471, ZDHHC7, GINS2, RNU1-103P, ENSG00000260944, CA5A, ZFPM1, ENSG00000224888, AC135782.3, AC137932.3, URAHP, RPH3AL, ENSG00000262294, TLCD3A, ABR, ENSG00000279872, ASPA, ATP2A3, MYBBP1A, GGT6, RPS12P29,
ENO3, ENSG00000262678, KIF1C, INCA1, ZNF594, ZNF594-DT, ENSG00000215067, ASGR1, SAT2, CHD3, NDEL1, AC027045.2, HUPCOS, HS3ST3A1, AC005224.1, ENSG00000230647, PMP22, TVP23C, TVP23C-CDRT4, TRIM16, AC093484.2, SNORD49A, AC104024.3, MIR6777, ENSG00000280198,
AC087164.1, MIEF2, FOXO3B, ZNF286B, TVP23B, PRPSAP2, ENSG00000262074, ENSG00000263934, DHRS7B, MAP2K3, AC129926.2, LYRM9, ENSG00000266202, TNFAIP1, IFT20, UNC119, MIR451B, MIR144, MIR451A, PIPOX, AC104564.3, CORO6, AC104564.2, ENSG00000263370, EFCAB5,
AC005562.1, ENSG00000248121, ENSG00000290395, CRLF3, ENSG00000264148, ENSG00000266865, LOC107984974, RAB11FIP4, MIR193A, AC003101.2, ENSG00000264300, ZNF207, MIR632, AC079336.4, ENSG00000279781, ENSG00000289211, SLFN12, RDM1, MLLT6, RNA5SP440, LASP1NB, PPP1R1B, PNMT, MED24, THRA,
NR1D1, LOC105371773, CCR7, KRT15, ENSG00000278954, KAT2A, STAT5A, TUBG1, RETREG3, EZH1, WNK4, ARL4D, MPP3, HROB, SLC4A1, RNU6-453P, FAM171A2, GJC1, GFAP, FMNL1, ENSG00000267121, ENSG00000267446, ENSG00000264070, ENSG00000291018, CDC27,
MYL4, ITGB3, ENSG00000259753, SP6, HOXB-AS1, HOXB3, AC103702.1, TTLL6, IGF2BP1, AC091133.3, SRP14P3, ENSG00000250282, TMEM92-AS1, EPN3, AC005920.4, MMD, NOG, CCDC182, MIR142, MIR4736, ENSG00000289147, SEPTIN4-AS1, RAD51C, TEX14, IGBP1C,
YPEL2, TBX2, ENSG00000267280, MED13, ENSG00000289293, LOC107985020, ENSG00000279713, TANC2, AC005972.3, MILR1, MIR6080, AXIN2, APOH, C17orf58, KPNA2, AC005332.4, ENSG00000290793, WIPI1, ABCA8, ABCA5, ENSG00000266501, SLC39A11, TTYH2, MGC16275, OTOP2,
OTOP3, ERLN, WBP2, RNF157, PRCD, MXRA7, AC111182.2, ENSG00000267737, PGS1, C1QTNF1-AS1, TBC1D16, RPTOR, ENSG00000289764, LOC400627, ENSG00000280351, CEP131, ENSG00000185168, MIR4740, MIR3186, FSCN2, NPB, ENSG00000263585, MIR6787, TEX19, AC124283.1,
MIR4525, ZNF750, ENSG00000266575, AP000894.3, DLGAP1-AS6, ARHGAP28, ENSG00000266441, PTPRM, GACAT2, NDUFV2-AS1, PPP4R1, ENSG00000263627, RAB31, NAPG, PIEZO2, LDLRAD4-AS1, ENSG00000265758, B4GALT6, AC017100.1, ZNF396, GALNT1, RPRD1A, MOCOS, COSMOC, LOC105372068,
AC091151.5, PSTPIP2, PIAS2, KATNAL2, CTIF, DYM, MBD1, LINC01416, ENSG00000267146, LINC01909, TIMM21, FBXO15, ZNF516-AS1, ZNF516, RBFA, AC090360.1, PLPP2, MIER2, POLRMT, MISP, MIR3187, WDR18, ENSG00000279753, GAMT, AC027307.3,
PLK5, AC027307.1, ADAMTSL5, ATP8B3, AC012615.5, MIR4321, PEAK3, AC092068.2, MIR7850, ZNF554, ZNF57, TLE5, KF456478.1, S1PR4, NCLN, SMIM24, FZR1, PIP5K1C, TJP3, APBA3, SNORD37, LRG1, ENSG00000267385, TICAM1, PLIN3,
DUS3L, VMAC, CAPS, AC104532.2, ENSG00000284490, AC011471.2, DENND1C, C3, VAV1, PEX11G, ZNF358, CAMSAP3, STXBP2, AC008763.1, CTXN1, ENSG00000269139, MIR4999, HNRNPM, ENSG00000279827, ZNF317, ZNF699, ZNF426, ZNF426-DT, ENSG00000266950, EIF3G,
S1PR2, ICAM4, ICAM4-AS1, CDC37, MIR1181, CDKN2D, SLC44A2, DNM2, MIR638, YIPF2, TIMM29, KANK2, ZNF833P, ZNF823, ZNF799, ENSG00000268744, MAN2B1, WDR83, TNPO2, GET3, GCDH, NFIX, STX10, MRI1, BRME1,
CC2D1A, PALM3, DDX39A, TECR, MIR639, NDUFB7, MIR1470, PGLYRP2, CYP4F12, CLEC4OP, ENSG00000291059, CYP4F36P, ENSG00000290070, AC008764.6, TMEM38A, SIN3B, HAUS8, ANKLE1, DDA1, MVB12A, AC010319.3, COLGALT1, SLC5A5, ENSG00000279617, ENSG00000273654,
ENSG00000269145, SLC25A42, PBX4, GMIP, ZNF253, ZNF93, ZNF826P, ENSG00000289297, ZNF430, ENSG00000269107, ENSG00000283201, AC092329.4, ZNF675, RPSA2, CCNE1, AC008738.1, ENSG00000289378, SLC7A10, GARRE1, AC010504.1, ZNF30, ENSG00000270876, LOC124904701, PRODH2, RN7SL402P,
SYNE4, ZNF529, ZNF529-AS1, ZNF850, ZNF850-DT, ZNF829, ZNF568, ZNF383, ZNF570, ZNF569, PPP1R14A, YIF1B, MAP4K1-AS1, AC022144.1, CAPN12, LGALS4, FBXO27, LRFN1, ZFP36, SELENOV, ZNF780B, CCNP, PLD3, C19orf47, SHKBP1,
LTBP4, RAB4B, ENSG00000171570, EXOSC5, BCKDHA, DMAC2, AC243960.1, CD79A, RABAC1, PHLDB3, ZNF575, ZNF225-AS1, ZNF225, ZNF226, AC138470.2, CBLC, AC011481.1, ZNF296, TRAPPC6A, BLOC1S3, EXOC3L2, PPP1R13L, FOXA3, IGFL4, LOC124904731,
AC008532.1, C5AR2, AC073548.2, AC011466.1, ZNF114, ENSG00000268186, ODAD1, SYNGR4, RASIP1, LOC105372432, HSD17B14, SLC17A7, MIR150, RCN3, SCAF1, AP2A1, FUZ, MED25, ENSG00000289950, AC008743.1, CLEC11A, KLK10, CTU1, ENSG00000268957, SIGLEC5,
SPACA6, ZNF350, ZNF615, ZNF701, ZNF83, ZNF321P, MIR935, NDUFA3, OSCAR, ENSG00000234436, LAIR1, ENSG00000225370, PTPRH, TMEM238, SSC5D, ZNF17, ZNF773, ZNF549, ZNF551, ENSG00000269026, ZSCAN18, MYT1L, RSAD2, CMPK2, ENSG00000225642,
ASAP2, LOC105373418, SNORA80B, KCNF1, AC099344.2, ENSG00000239899, LOC100506405, KCNS3, APOB, ADCY3, GAREM2, OTOF, ABHD1, KRTCAP3, CLIP4, ALK, LCLAT1, EHD3, TTC27, LTBP1, ENSG00000286415, PRKD3, PRKD3-DT, CYP1B1, AC016995.1,
GALM, EML4, EML4-AS1, KCNG3, MTA3, HAAO, ENSG00000288886, ENSG00000286796, ABCG5, ABCG8, RHOQ, ATP6V1E2, AC093732.2, AC093732.1, ENSG00000227799, FANCL, AC007250.1, PAPOLG, SANBR, ENSG00000212978, DEMA1, APLF, FBXO48, LINC01816, PAIP2B,
ALMS1P1, STAMBP, WDR54, ENSG00000159239, C2orf81, RTKN, TTC31, CCDC142, PCGF1, LOXL3, RMND5A, ENSG00000266931, ANAPC1P2, AC092651.3, CYTOR, FABP1, LOC107985911, LSP1P4, LMAN2L, ANKRD36, ZAP70, AC079447.1, C2orf15, LONRF2, CHST10,
RFX8, AC007271.1, LINC01831, UXS1, MIR4435-2HG, ZC3H8, LINC01191, CCDC93, ENSG00000279227, ENSG00000226856, CFAP221, EPB41L5, TMEM185B, INHBB, LINC01101, PTPN18, FAM168B, LINC03124, ENSG00000230992, ENSG00000275372, ENSG00000279876, LINC01818, SCN9A, CERS6, NOSTRIN,
SPC25, ABCB11, ENSG00000213981, LINC01124, AC007405.2, CYBRD1, SLC25A12, METAP1D, AC104088.3, RNU6-1290P, LNPK, ENSG00000237380, AGPS, AGPS-DT, IFT70B, PDE11A, CHROMR, FKBP7, ZNF385B, ENSG00000234663, MIR4437, ENSG00000289389, ITGA4, FSIP2, ENSG00000226747,
TFPI, SLC40A1, ASNSD1, ASDURF, ENSG00000286165, NAB1, AC005540.1, CAVIN2, HECW2-AS1, SATB2-AS1, CFLAR-AS1, CASP10, NRP2, BARD1, SNHG31, AC092844.1, FN1, ENSG00000230695, ARPC2, PNKD, VIL1, TTLL4, CFAP65, ASIC4, FARSB,
WDFY1, ENSG00000286239, TM4SF20, SLC19A3, CCL20, ITM2C, AC009407.1, HIGD2AP1, ALPI, ENSG00000178836, ENSG00000279218, AGAP1, GBX2, AGXT, AC093585.1, ENSG00000225521, FARP2, BOK, ENSG00000233806, TRIB3, TCF15, SLC52A3, SIRPA, SLC4A11, ENSG00000288577,
SMOX, ADRA1D, MCM8-AS1, LRRN4, AL080248.1, HSPBAP1P1, AL354824.1, JAG1, CFAP61, CRNKL1, RALGAPA2, KIZ, ENSG00000228935, ENTPD6, ENSG00000282870, MIR3193, AL031658.2, DNMT3B, CDC42P1, MAP1LC3A, GGT7, EDEM2, PROCR, ERGIC3, LOC124904972,
AL035420.3, SAMHD1, AL034422.1, VSTM2L, DHX35, ENSG00000261431, AL023803.3, ZHX3, CHD6, ENSG00000215467, MYBL2, R3HDML-AS1, HNF4A, SERINC3, PKIG, KCNK15, LINC01260, AL118522.1, PABPC1L, AL021578.1, LOC101927377, ENSG00000289329, ZMYND8, SULF2, STAU1,
DDX27, ENSG00000290421, B4GALT5, RNF114, LINC01270, BCAS4, BCAS1, MIMS2, RAE1, ENSG00000215440, PRELID3B, ENSG00000130703, ENSG00000275437, LOC105372710, AL499627.1, AL357033.3, SLCO4A1-AS1, LINC00659, BHLHE23, AL096828.5, NKAIN4, ARFGAP1, FNDC11, ZBTB46, UCKL1,
SAMD10, SOX18, ENSG00000286146, BTG3-AS1, LINC01687, AP001442.1, MAP3K7CL, TIAM1, TIAM1-AS1, MIS18A, IFNAR2-IL10RB, ATP5PO, LINC00310, ENSG00000288711, RNU6-992P, LOC105369306, CBR3, DOP1B, MORC3, AP000692.2, CHAF1B, DSCR4, DSCR8, MIR6508, MX1,
ENSG00000184012, ENSG00000227702, C2CD2, ZNF295-AS1, TRPM2, ENSG00000223768, ENSG00000273796, COL18A1, SLC19A1, FTCD, AP001469.3, ADA2, RN7SL843P, SLC25A18, ATP6V1E1, UFD1-AS1, C22orf39, UFD1, CDC45, SEPT5-GP1BB, RPL8P5, PRODHLP, ZNF74, RNY1P9, AIFM3,
P2RX6, LRRC74B, ENSG00000206145, ENSG00000290799, LOC107985532, ENSG00000284630, ENSG00000224086, ENSG00000253794, PRAMENP, ENSG00000253242, ENSG00000232603, AC244250.1, RSPH14, SMARCB1, LOC124905092, LRP5L, MYO18B, Z95115.2, MIR3199-2, Z93930.3, AC000035.1, THOC5, SEC14L4, TCN2, SELENOM,
FBXO7, HMOX1, Z82217.1, TMPRSS6, C1QTNF6, MFNG, PDXP-DT, PDXP, POLR2F, C22orf23, TPTEP2-CSNK1E, ENSG00000291015, KCNJ4, APOBEC3B, TAB1, ENSG00000261202, MCHR1, L3MBTL2, ENSG00000235513, TNFRSF13C, CENPM, NAGA, Z99716.2, RRP7A, RRP7BP,
TTLL1, SULT4A1, PNPLA5, KIAA0930, ENSG00000197182, GTSE1, GTSE1-DT, MIR3667HG, LOC105377205, MLC1, MAPK12, NCAPH2, LMF2, RPL23AP82, BHLHE40-AS1, PRRT3-AS1, ENSG00000180385, ATP2B2, SYN2, CAND2, GRIP2, MRPS25, SH3BP5, PLCL2, THRB,
ENSG00000228791, LINC01985, CMTM7, SUSD5, STAC, VILL, PLCD1, DLEC1, ACVR2B, ACVR2B-AS1, XIRP1, AC099541.1, LOC124906232, HHATL-AS1, CCDC13, CYP8B1, ANO10, CDCP1, ENSG00000232455, LZTFL1, AC099782.2, LRRC2, ZNF589, TREX1, SHISA5,
PFKFB4, SLC25A20, MIR5787, LINC03143, LOC101928965, ENSG00000272762, POC1A, TLR9, WDR82, GLT8D1, SPCS1, ITIH3, CACNA1D, ACTR8, SELENOK, ENSG00000289063, RNA5SP133, TASOR, IL17RD, KCTD6, AC116036.2, ACOX2, ENSG00000240097, MIR548BB, SYNPR,
THOC7, ADAMTS9, MAGI1-IT1, MAGI1, KBTBD8, AC020655.1, SUCLG2, PDZRN3-AS1, ENSG00000272710, ENSG00000290410, RPS12P6, CADM2, ARL13B, ARL6, CRYBG3, ENSG00000282527, ST3GAL6, ENSG00000239445, ENSG00000184220, ADGRG7, NXPE3, BBX, MYH15, ENSG00000241257, PHLDB2,
SPICE1, ENSG00000285943, SIDT1, TIGIT, ZBTB20-AS3, AC026341.3, LOC124909412, ENSG00000243276, CD80, NR1I2, AC126182.3, HGD, ADCY5, MYLK, CCDC14, SLC12A8, SNX4, LOC105374312, ENSG00000284660, ALG1L1P, ALDH1L1, ALDH1L1-AS2, LOC105374088, MCM2, COPG1,
TMEM108, DZIP1L, FOXL2, FOXL2NB, PXYLP1, ENSG00000249540, TFDP2, AC131210.1, ENSG00000279320, GYG1, TM4SF1, TM4SF1-AS1, GPR171, AADACP1, ENSG00000290079, MISO1, SSR3, PTX3, IL12A, SLITRK3, ZBBX, LRRC34, LRRIQ4, LOC102724479, PLD1,
NLGN1, ACTL6A, DNAJC19, SOX2, ENSG00000289435, ATP11B, ENSG00000240063, DCUN1D1, MAP6D1, AP2M1, ABCF3, FAM131A, ENSG00000289500, KNG1, ST6GAL1, ENSG00000224563, TPRG1, ENSG00000234076, CLDN1, IL1RAP, ENSG00000223117, LINC02028, LOC102724877, ENSG00000232874, ENSG00000225742,
ENSG00000214145, TMEM44, ENSG00000229334, SDHAP2, ENSG00000224614, ENSG00000289747, RNF168, AC128709.1, SLC26A1, FGFRL1, ENSG00000273179, AC147067.1, NSD2, HTT, DOK7, ENSG00000284727, ENSG00000290888, LYAR, ZBTB49, JAKMIP1, C4orf50, PPP2R2C, MRFAP1L1, AFAP1, LOC389199,
ENSG00000290015, FAM86KP, ENSG00000284648, FBXL5, CD38, TAPT1, SLIT2, GBA3, ARAP2, PGM2, ENSG00000231160, KLHL5, SMIM14, SMIM14-DT, ENSG00000287182, ENSG00000289761, LIMCH1, AC108050.1, SHISA3, ATP10D, ENSG00000286294, LOC124900886, TEC, SPATA18, USP46,
USP46-DT, SNORA26, DANCR, LOC107986281, MIR4449, FIP1L1, ENSG00000282278, STAP1, YTHDC1, LOC101930041, UGT2A3, UGT2B7, UGT2B4, ENAM-AS1, AC009570.1, GRSF1, GC, AFM, CXCL8, CXCL3, AREG, PARM1, RCHY1, THAP6, SDAD1,
ENSG00000289515, SOWAHB, CNOT6L, FRAS1, RASGEF1B, ENSG00000284516, WDFY3, WDFY3-AS2, LOC100419572, HSD17B11, PKD2, ENSG00000289034, TIGD2, UNC5C, ENSG00000271474, ENSG00000214559, ADH6, DAPP1, CXXC4-AS1, CASP6, ENSG00000288913, AP1AR, ENSG00000260526, ARSJ, ENSG00000291201,
ARLN, GTF2IP12, ENSG00000291203, PDE5A, EXOSC9, TRPC3, TRPC3-AS1, BBS12, ENSG00000224786, FGF2, LOC124900774, FAT4, AC112236.2, ENSG00000290022, SCOC, ENSG00000196951, RNF150, IL15, FREM3, LSM6, TMEM184C, ENSG00000251298, DCLK2, SH3D19, FHIP1A,
FHIP1A-DT, LINC02273, ENSG00000288637, GUCY1A1, GUCY1B1, TDO2, PPID, FNIP2, AC074344.2, RNY4P17, HAND2, HPGD, ENSG00000251584, WWC2, WWC2-AS2, ING2-DT, MIR3945HG, CFAP97, CCDC110, ENSG00000249679, SORBS2, TLR3, FAM149A, PLEKHG4B, LRRC14B,
ENSG00000260774, TPPP, ENSG00000289088, NKD2, SLC12A7, LINC01511, LPCAT1, ENSG00000271119, ENSG00000291055, IRX1, UBE2QL1, RNA5SP176, AC116361.1, LOC100419318, ANKH, ENSG00000272057, ENSG00000250448, RETREG1, MTMR12, SUB1, ENSG00000215156, ENSG00000271874, ENSG00000248587, C6, EMB,
ISL1-DT, ITGA2, ITGA2-AS1, FST, ARL15, ENSG00000288957, CDC20B, MCIDAS, ANKRD55-AS1, MIER3, ADAMTS6, ENSG00000248884, AC093523.1, CDK7, ARHGEF28, ANKRD31, IQGAP2, F2R, ENSG00000225407, S100Z, ZBED3, ZBED3-AS1, PDE8B, FAM151B, FAM151B-DT,
ZCCHC9, CKMT2-AS1, XRCC4, TMEM167A, COX7C, MEF2C, MCTP1, GPR150, GLRX, GGCTP1, ENSG00000249746, ST8SIA4, ENSG00000289912, EFNA5, SLC25A46, APC, KCNN2, TICAM2, ENSG00000249249, ENSG00000250678, SNCAIP, ALDH7A1, ENSG00000213630, LMNB1-DT, ENSG00000251680,
P4HA2, LINC02863, TH2LCRR, LEAP2, C5orf15, PITX1, AC008406.3, LECT2, TGFBI, SMIM32, SPOCK1, PKD2L2, ENSG00000250159, BRD8, KIF20A, CDC23, SPATA24, ECSCR, ENSG00000279686, STING1, AC008667.3, AC008667.4, ENSG00000250692, PFDN1, AC008438.2,
AC005609.2, PCDHAC2, AC010223.1, PCDHGC4, DIAPH1-AS1, AFAP1L1, MIR378A, PDGFRB, CDX1, DCTN4, SLC36A1, ENSG00000253261, CYFIP2, ENSG00000253653, ADAM19, LSM11, AC025437.4, CCNJL, ZBED8, WWC1, LINC01411, ENSG00000251670, MIR4634, AC091393.2, CLTB,
ENSG00000280139, UNC5A, FGFR4, MXD3, F12, ENSG00000246334, DOK3, PHYKPL, LOC107986494, AC008443.9, DUSP22, FOXQ1, ENSG00000230438, SERPINB9, TUBB2B, SLC22A23, PXDC1, ENSG00000270504, RPS25P7, PRP4K, AL138831.1, RPP40, FARS2, LYRM4, AL031123.5,
AL139095.5, TMEM14B, TMEM14B-DT, ENSG00000272162, AL157373.2, GFOD1, RBM24, ENSG00000287559, ENSG00000288812, KIF13A, DCDC2, RIPOR2, LOC105374981, TRIM38, U91328.3, H3C1, H2AC4, H2AC9P, H3C7, H2BC9, H4C8, ENSG00000289447, BTN2A2, LOC105374988, H4C9,
ENSG00000290009, H2AC16, H3C11, ZKSCAN3, MOG, AL645939.5, ENSG00000227262, HLA-K, HLA-J, ENSG00000237669, PPP1R11, ABCF1, ENSG00000290047, IER3, DDR1, SFTA2, ENSG00000233529, HLA-C, ENSG00000288813, ENSG00000229836, MICA, HCP5, ENSG00000233902, NFKBIL1, ATP6V1G2,
ENSG00000227198, SNORD52, ZBTB12, SKIC2, NELFE, PSMB8-AS1, PSMB8, ENSG00000289975, HCG25, WDR46, ZBTB22, KIFC1, CUTA, SMIM29-AS1, SMIM29, BLTP3A, DEF6, TEAD3, BRPF3, ENSG00000246982, FGD2, TBC1D22B, TMEM217, TMEM217B, BTBD9,
MDFI, PRICKLE4, USP49, PPP2R5D-DT, SLC22A7, LINC03040, MIR4647, RUNX2, ADGRF4, CENPQ, MMUT, MCM3, PAQR8, FBXO9, LOC128031835, KILH, LINC01564, TINAG, ZNF451, RAB23, ENSG00000289911, ENSG00000230910, LOC127898563, COL19A1, ENSG00000285844,
ENSG00000290002, CGAS, MTO1, TTK, LINC02542, ME1, MRAP2, ENSG00000213204, CFAP206, ENSG00000217653, CASP8AP2, KLHL32, POU3F2, LIN28B, POPDC1, POPDC1-AS1, ATG5, AL356859.1, SOBP, ARMC2, RNU6-653P, FIG4, AK9, LOC105377940, RPF2,
TRAF3IP2, TUBE1, FAM229B, ENSG00000234117, SERINC1, PKIB, ENSG00000279114, CENPW, ENSG00000255330, AL034349.1, PTPRK, ENSG00000289190, SAMD3, TMEM200A, SMLR1, LOC100421775, VNN1, VNN3P, ENSG00000290029, AL121970.1, ALDH8A1, MAP7-AS1, ABRACL, TXLNB, LOC102723690,
PLEKHG1, ESR1, SYNE1-AS1, AL117344.2, MIR3692, SRP72P2, WTAP, SLC22A1, AL109933.1, LINC00602, TBXT, LNCDAT, AL023775.2, MIR3939, ENSG00000287594, AL354892.2, LINC00574, DLL1, MICALL2, ENSG00000225981, MAFK, ELFN1, SNX8, CHST12, SDK1,
AC092428.1, OR10AH1P, ENSG00000188365, AC093620.1, RAC1, ENSG00000290835, MIOS, ENSG00000272894, GLCCI1, ENSG00000233108, ICA1, ENSG00000229970, ENSG00000244239, VWDE, AGMO, CRPPA, TWIST1, FERD3L, ITGB8, IL6, CCDC126, FAM221A, AC006026.3, SPMIP4, ENSG00000290106,
NFE2L3, SNX10, HOXA3, HOXA5, HOXA9, HOXA10, HOXA10-HOXA9, HOXA13, ENSG00000243766, ENSG00000286478, CREB5, CPVL, PRR15, ENSG00000223813, WIPF3, MTURN, GGCT, MINDY4, AVL9, ENSG00000228015, BMPER, DPY19L1, EPDR1, TRGV7, TRGV1,
VPS41, INHBA-AS1, URGCP, URGCP-MRPS24, UBE2D4, POLR2J4, ENSG00000273432, ENSG00000290872, PGAM2, POLD2, CAMK2B, ZMIZ2, ENSG00000290107, IGFBP1, LINC03211, C7orf57, DDC, ENSG00000288798, ENSG00000233028, ZNF736, ENSG00000239985, CCT6A3P, ENSG00000282381, ENSG00000272693, AUTS2,
PMS2P7, STAG3L3, MLXIPL, METTL27, LIMK1, CLIP2, ENSG00000287815, AC211433.2, ENSG00000277072, ENSG00000289346, ENSG00000290833, LINC03009, ELAPOR2, CROT, TP53TG1, ENSG00000273623, ENSG00000276185, ABCB4, STEAP2, STEAP2-AS1, CLDN12, ENSG00000273299, GNG11, SGCE, PEG10,
RNU7-188P, LMTK2, BAIAP2L1, PDAP1, BUD31, AZGP1, AZGP1P1, MBLAC1, AC073842.2, AC073842.1, LAMTOR4, ENSG00000288976, PPP1R35, PPP1R35-AS1, AC092849.2, ENSG00000184414, ENSG00000289886, ENSG00000274272, TFR2, GIGYF1, SLC12A9, SLC12A9-AS1, TRIP6, MIR6875, MUC3A,
SERPINE1, CLDN15, MYL10, ORAI2, AC073517.1, ENSG00000224415, ATXN7L1, ENSG00000290116, IMMP2L, CAV2-DT, CPED1, CADPS2, GRM8, ARF5, CEP41, PODXL, CHCHD3, RNU6-92P, ENSG00000273297, AC083862.2, CREB3L2-AS1, ENSG00000233951, UBN2, SLC37A3, MRPS33,
SSBP1, WEE2-AS1, TRBV3-1, TRBV13, TRBV11-3, TMEM139, MIR6892, CUL1, AC005229.4, LOC155060, KRABD3, AC005586.2, GIMAP8, AOC1, NOS3, ABCF2, ABCF2-H2BK1, ENSG00000241456, GALNT11, KMT2C, FABP5P3, EN2-DT, ENSG00000243479, MIR5707, ERICH1,
ARHGEF10, ENSG00000291048, TDH-AS1, ENSG00000284610, ENSG00000290829, LONRF1, SLC7A2, MTUS1-DT, FGL1, NAT2, XPO7, DMTN, FHIP2B, PPP3CC, BIN3, EGR3, LOC105379321, RHOBTB2-AS1, R3HCC1, ENTPD4, ENSG00000253390, AF106564.1, ADRA1A, GTF2E2, GSR,
PPP2CB, WRN, PURG, TTI2, RNF122, AC124067.4, ADGRA2, PLEKHA2, ADAM9, GOLGA7, PLAT, ENSG00000290028, AC024451.4, PREX2, MSC-AS1, MSC, SBSPON, JPH1, HNF4G, AC062004.1, ZC2HC1A, ENSG00000286675, SLC10A5, WWP1, CPNE3,
C8orf88, CIBAR1, CIBAR1-DT, MIR378D2HG, MIR378D2, ENSG00000253395, ATP6V1C1, AP003550.1, ZFPM2, ENSG00000253582, TMEM74, HAS2-AS1, FBXO32, TYW2, NSMCE2, WASHC5, CCAT2, ENSG00000283197, AGO2, ENSG00000253196, ZFP41, ENSG00000264668, ENSG00000181135, ENSG00000254973, SLC39A4,
ZFTRAF1, AC084125.1, TMEM276-ZFTRAF1, GPT, AC084125.3, ZNF16, SPATA6L, AK3, MIR101-2, AL158147.1, ERMP1, GLDC, AL137017.1, ENSG00000231909, MLLT3, FOCAD, FOCAD-AS1, MIR31HG, CDKN2B-AS1, AL449423.1, CDKN2B, AL161628.1, MOB3B, ENSG00000285103, ACO1,
RIGI, B4GALT1, SPINK4, CHMP5, BAG1, RN7SKP114, MYORG, ENHO, ENSG00000288586, TPM2, GBA2, RGP1, GLIPR2, AL513165.1, TRMT10B, ENSG00000255872, ENSG00000226007, LINC01410, RNA5SP283, AL512625.3, ENSG00000184523, AL512625.2, FAM88B, LERFS, NMRK1,
OSTF1, PCSK5, VPS13A-AS1, RASEF, AL499602.1, FRMD3-AS1, AL353743.2, KIF27P2, LOC112268032, DAPK1, NXNL2, SEMA4D, LINC00484, AL158071.5, ANKRD19P, LOC101929748, ENSG00000288271, SUSD3, CARD19, LOC101927993, NINJ1, PHF2, ZNF169, LINC02603, PCAT7,
AL353768.2, MIR6081, ENSG00000223849, AL133477.3, ZNF782, HEMGN, CORO2A, RN7SL794P, TMEFF1, NIPSNAP3A, FKTN, FKTN-AS1, ENSG00000279609, ZNF462, ENSG00000289987, TMEM245, PALM2AKAP2, LPAR1, INIP, HDHD3, ORM1, TNC, BRINP1, FBXW2, B3GALT9,
RAB14, NDUFA8, MORN5, WDR38, ENSG00000289285, GOLGA1, RABEPK, PBX3, ZBTB34, TOR2A, AL162586.2, SH2D3C, ST6GALNAC6, ST6GALNAC6-1, DPM2, CERCAM, ODF2, TBC1D13, SPOUT1, NUP188, DOLK, LINC01503, ENSG00000226355, FNBP1, HMCN2,
FIBCD1, PRRC2B, AL358781.1, POMT1, AL445645.1, ABO, SNORD24, SURF1, SURF2, SURF4, CACFD1, DBH, SARDH, BRD3OS, MIR4669, LOC124902301, LINC02907, LOC101928525, PAEPP1, ENSG00000290889, MAMDC4, UAP1L1, DPP7, PNPLA7, MT-TF,
MT-RNR1, MT-ND1, MT-TL1, MT-ND3, MT-ND4, MT-CO3, MT-TG, MT-TR, MT-ND4L, MT-TT, MT-TP, PLCXD1, AKAP17A, ENSG00000169084, ZBED1, CD99P1, MIR6089, LINC03112, STS, PUDP, MIR4767, TBL1X, HCCS, HCCS-DT, MSL3,
ENSG00000282840, PRPS2, TCEANC, GEMIN8, ASB9, ENSG00000289237, TXLNG, SCML1, ZFX, ZFX-AS1, PRRG1, ENSG00000250349, RPGR, CXorf38, MED14, ENSG00000234636, ENSG00000223714, ENSG00000270069, ENSG00000231566, JADE3, ARAF, ENSG00000289890, TIMP1, GPKOW, ENSG00000280116,
PLP2, SYP-AS1, ENSG00000286181, ENSG00000290184, CLCN5, GSPT2, MAGED1, KANTR, AL591212.1, IQSEC2, PFKFB1, MTMR8, MSN, OPHN1, IGBP1, GJB1, ERCC6L, JPX, ENSG00000274430, ENSG00000276784, RLIM, ZDHHC15, MAGEE1, MAGT1, BRWD3,
LOC124905202, SH3BGRL, HMGN5, HDX, APOOL, CHM, CSTF2, ARMCX3, ZMAT1, AL035427.1, TCEAL1, SLC25A53, CLDN2, DNAAF6, NUP62CL, DOCK11, COBLP1, ENSG00000279601, THOC2, ENSG00000225689, AL023653.1, ELF4, FIRRE, PHF6, RTL8C,
HTATSF1, MIR505, EOLA1-DT, EOLA1, ENSG00000241489, GABRE, ENSG00000290892, ENSG00000063587, DUSP9, ENSG00000232725, PDZD4, MECP2, AC245140.3, SLC10A3, DKC1, CMC4, BRCC3, MTCP1, SPRY3, TMLHE, TMSB4Y, ENSG00000290853, MTCO3P12, MTATP8P1, MTATP6P1,
FAM87B, ENSG00000290784, AL645608.4, LINC02593, KLHL17, AL645608.7, LOC100288175, TTLL10, AL139287.1, TAS1R3, MXRA8, TMEM278, VWA1, SLC35E2B, ENSG00000290854, PRKCZ, PRKCZ-DT, AL590822.1, ENSG00000269896, ENSG00000225931, AL592464.2, ENSG00000279839, ENSG00000287828, ARHGEF16, ENSG00000227589,
GFOD3P, CCDC27, CEP104, DFFB, LINC02780, AL365255.1, ENSG00000289893, MIR4252, TNFRSF25, AL591163.1, RNU1-8P, Z98884.1, UTS2, TNFRSF9, EIF2S3P1, ENSG00000290109, MIR34AHG, RNA5SP40, TMEM201, PIK3CD-AS1, CLSTN1, AL357140.4, CTNNBIP1, ENSG00000272078, CASZ1,
AL590989.1, FBXO6, TNFRSF8, RNU6-777P, TNFRSF1B, MIR7846, LINC02766, LRRC38, AL031293.1, ENSG00000224321, RPS16P1, SRARP, CPLANE2, MST1L, ENSG00000290851, LINC03126, ARHGEF10L, AL137127.1, RNF186-AS1, UBXN10, PLA2G2C, CAMK2N1, ENSG00000289402, FAM43B, PINK1,
MIR6084, KIF17, ENSG00000186543, LINC02596, C1QA, EPHB2, ENSG00000261326, TCEA3, ID3, FUCA1, H3P1, RCAN3AS, SRRM1, AL445648.1, ENSG00000284657, CATSPER4, UBXN11, NR0B2, TRNP1, SYTL1, CD164L2, IFI6, SMPDL3B, EYA3, DNAJC8,
AL353622.2, SNORD99, RAB42, GMEB1, AL009181.1, RN7SL371P, ENSG00000232768, NKAIN1, SERINC2, HCRTR1, SPOCD1, CCDC28B, IQCC, ENSG00000224066, MTMR9LP, ENSG00000290045, AL109945.1, ENSG00000229259, ZBTB8A, TMEM54, AL031602.2, AK2, AZIN2, A3GALT2, TLR12P,
AC099565.1, GJB3, GPR199P, TMEM35B, ENSG00000284773, ENSG00000228348, AGO4, MNMIP1, AC117945.1, LOC124904023, DNALI1, ENSG00000237749, AL929472.3, FHL3, LINC01343, HSPA5P1, MYCBP, ENSG00000273637, RNA5SP44, PPIEL, HEYL, LOC130932201, LINC02811, ENSG00000213172, ENSG00000287743,
KCNQ4, LOC100128362, AL391730.2, ENSG00000204060, ENSG00000227538, GUCA2B, GUCA2A, MPL, SZT2-AS1, MIR6735, BTBD19, PTCH2, MAST2, LURAP1, RAD54L, TMEM275, ENSG00000290081, FOXD2, ENSG00000237180, SLC5A9, AL109659.2, ELAVL4, DMRTA2, AL049637.2, LINC01562,
RAB3B, AL513218.2, ENSG00000224680, RN7SL62P, LOC100652967, ENSG00000264834, SLC25A3P1, ACOT11, MROH7, MROH7-TTC4, TTC22, PIGQP1, C8B, TACSTD2, ENSG00000237352, AL592431.2, NFIA-AS1, PATJ, ENSG00000271200, KANK4, RAVER2, AL357078.2, ENSG00000248458, DYNLT5, IL23R,
ENSG00000235200, GNG12, PTGER3, ENSG00000235079, ENSG00000224493, ENSG00000233099, ACTG1P21, NEXN, NEXN-AS1, ENSG00000213560, DNASE2B, MCOLN3, ODF2L, ENSG00000224466, ENSG00000267561, LOC100421468, LOC100421465, GBP1, GBP4, AC099063.4, RN7SKP272, ENSG00000225446, LINC02609, AC091614.1, BRDT,
ENSG00000289544, RN7SL692P, ENSG00000225297, F3, ENSG00000288736, AC092802.3, AC092802.2, MIR2682, PLPPR4, VAV3, MIR7852, ENSG00000251484, ELAPOR1, SORT1, MIR197, GSTM3, AL450468.2, SLC6A17-AS1, PROK1, KCNA3, KCND3, LINC02884, PPM1J, RLIMP2, PTPN22,
BCL2L15, SYT6, BCAS2, DENND2C, SYCP1, ENSG00000233730, AL136376.1, MIR548AC, LINC02868, CD2, PTGFRN, AL157904.1, MIR942, TRIM45, ENSG00000249798, REG4, AL592494.1, EMBP1, AL592494.2, RNVU1-23, LINC01145, ANKRD35, NOTCH2NLA, FMO5, LOC128071544,
RNU1-155P, RNVU1-3, ENSG00000225871, ENSG00000274020, ENSG00000280649, ENSG00000285062, H3C13, PLEKHO1, CIART, ENSG00000289041, ENSG00000253047, HORMAD1, CTSS, ANXA9, MLLT11, TIPE2, AL391069.1, ENSG00000236940, AL450992.3, ENSG00000183586, S100A9, S100A15A, S100A3, INTS3, SLC27A3,
CRTC2, ENSG00000278694, RNU7-57P, PSMD8P1, AL162591.2, PBXIP1, FLAD1, DCST2, DCST1, ENTREP3, RXFP4, LOC105371729, BGLAP, TSACC, CCT3, ENSG00000288835, IQGAP3, NES, AL590666.3, HDGF, INSRR, ARHGEF11, KRT8P45, ENSG00000227295, AL138899.1,
OR10T2, OR10T1P, LOC107985213, OR6K2, CADM3, APCS, OR10J6P, CRPP1, DUSP23, VSIG8, ENSG00000290105, ENSG00000279430, LINC01133, KCNJ10, KCNJ9, SLAMF6, SLAMF1, F11R, ARHGAP30, KLHDC9, B4GALT3, PCP4L1, CFAP126, ENSG00000288670, FCGR2A,
HSPA6, NOS1AP, RGS5-AS1, ENSG00000225719, PBX1, AL356441.1, GPA33, RPS17P6, ENSG00000227776, RCSD1, AL031733.2, Z99943.1, ENSG00000250762, ADCY10, LINC00626, LOC101928596, ENSG00000285622, CCDC181, PRRX1, MYOC, ENSG00000233328, C1orf105, TNFSF4, SERPINC1, TNN,
AL008626.1, ASTN1, BRINP2, CRYZL2P-SEC16B, ENSG00000289432, ABL2, ENSG00000227141, ENSG00000229407, RPSAP16, ENSG00000225857, ZNF648, ENSG00000228918, RNA5SP71, NMNAT2, GS1-204I12.4, PRG4, ENSG00000274702, AL136372.2, AL136987.1, RGS2-AS1, LOC100996886, CFHR2, LINC01221, ENSG00000233410, ZNF281,
LOC124900414, RNU6-704P, LAD1, AC119427.1, ENSG00000235121, ENSG00000234678, AL691482.3, ENSG00000232296, ENSG00000230280, LINC01353, ENSG00000288925, LAX1, ZC3H11A, ZBED6, ENSG00000236430, ETNK2, REN, GOLT1A, LRRN2, LEMD1-AS1, LEMD1-DT, CDK18, SLC60A1, RUMY1, SRGAP2,
RPS14P1, IL20, FCMR, FCAMR, C1orf116, ENSG00000236911, CR1L, CD46P1, ENSG00000289071, MIR205, HSD11B1-AS1, SERTAD4, ENSG00000203706, KCNH1, ENSG00000234233, TRAF5, ENSG00000288738, NEK2, NEK2-DT, ENSG00000233626, RPS5P4, ENSG00000282718, AL929236.1, KRT18P12, ENSG00000232809,
EPRS1, IARS2, RAB3GAP2, C1orf115, ENSG00000221571, LOC124900455, AL445423.1, HLX, HLX-AS1, ENSG00000289142, AL360013.3, LOC105372937, AL513314.1, AL359979.1, LOC101927143, CNIH4, CNIH3, CNIH3-AS2, ENSG00000229400, ENSG00000289962, AC099066.1, AL591895.1, LEFTY1, LINC01703, PARP1,
ENSG00000223282, ENSG00000177770, OBSCN, LOC101927401, TRIM11-AS1, H2BC27P, AL160004.1, ENSG00000224407, AGT, CAPN9, AL360006.1, RPS15P2, AL355472.2, AL160408.5, ENSG00000228044, AL160408.3, LINC02971, AL732292.2, ENSG00000227962, LYST, LOC105373220, KMO, EXO1, ENSG00000288723, BECN2,
MAP1LC3C, LINC01347, MIR4677, AL590483.1, AL451007.2, C1orf202, KIF26B, ENSG00000227953, ENSG00000252011, ZNF695, TRIM58, ENSG00000229703, DIP2C, AL392083.1, ENSG00000289597, ENSG00000289994, AC025822.2, CALML5, ENSG00000242147, ENSG00000270427, ENSG00000240180, PRKCQ, PRKCQ-AS1, ITIH5, ENSG00000289363,
ECHDC3, PROSER2-AS1, ENSG00000289920, BEND7, ENSG00000235410, LOC105376429, ACBD7, FAM171A1, PTER, C1QL3, AL353576.1, AIFM1P1, MALRD1, PLXDC2, LOC124902388, LINC02643, EBLN1, AL157831.2, C10orf67, C10orf67-AS1, LINC01516, LRRC37A6P, ENSG00000290843, PTCHD3, LINC02652
